Organism: Xenopus laevis
Source: Gene Ontology annotations
Aspect: biological process
Further genes annotated only to more specific terms: 525
Evidence codes: IEA electronic annotation

Genes annotated directly (2):
- inpp4a.S (inositol polyphosphate-4-phosphatase type I A S homeolog): acts upstream of or within, IEA
- inpp4a.L (inositol polyphosphate-4-phosphatase type I A L homeolog): acts upstream of or within, IEA

GO term: phosphorus metabolic process
The chemical reactions and pathways involving the nonmetallic element phosphorus or compounds that contain phosphorus.
Identifier: GO:0006793
Synonyms: phosphorus metabolism
Parent terms: is a metabolic process
Child terms with annotated genes: nucleoside triphosphate metabolic process (101); organophosphate metabolic process (525)
